GO term: fourth ventricle development
Species: Rattus norvegicus
Database: Gene Ontology annotations
Description: The process whose specific outcome is the progression of the fourth ventricle over time, from its formation to the mature structure. The fourth ventricle is an irregularly shaped cavity in the rhombencephalon, between the medulla oblongata, the pons, and the isthmus in front, and the cerebellum behind. It is continuous with the central canal of the cord below and with the cerebral aqueduct above, and through its lateral and median apertures it communicates with the subarachnoid space.
Identifier: GO:0021592
Parent terms: is a animal gross anatomical part developmental process; part of ventricular system development; part of hindbrain development
Aspect: biological process
Evidence codes: ISO sequence orthology

Genes annotated directly (2):
- Kdm2b (lysine demethylase 2B): involved in, ISO
- Myh10 (myosin heavy chain 10): acts upstream of or within, ISO
